Organism: Homo sapiens
Source: Probes & Drugs

Targets (8):
- KCNH2 (potassium voltage-gated channel subfamily H member 2): blocker; cellular pActivity 5.16
- SCN5A (sodium voltage-gated channel alpha subunit 5): blocker; cellular pActivity 4.73
- KCNA5 (potassium voltage-gated channel subfamily A member 5): blocker; cellular pActivity 5.5
- KCND2 (potassium voltage-gated channel subfamily D member 2): cellular pActivity 4.3
- KCND3 (potassium voltage-gated channel subfamily D member 3): blocker
- KCNJ5 (potassium inwardly rectifying channel subfamily J member 5): blocker; drug target
- KCNJ3 (potassium inwardly rectifying channel subfamily J member 3): blocker; drug target
- SLC6A4 (solute carrier family 6 member 4): biochemical pActivity 5.98

Compound: VERNAKALANT
